Organism: Homo sapiens
Source: ChEA3 tissue library, adipose
Content: genes co-expressed with the factor in samples of this tissue

Co-expressed genes (300):
ZRANB2, HNRNPH3, UPF3B, PRPF38B, LUC7L3, PNN, TIA1, MORF4L1, LSM14A, ZDHHC6, UBXN4, PNISR, HNRNPA1, CCDC174, PARP2, LRRCC1, PRP4K, SRSF11, PAPOLA, SMARCE1, RBM25, CLINT1, CLDND1, IKZF5, HTATSF1,
TRMT13, SEPTIN2, IQCB1, RNF146, CTSO, RPL22, SMC3, ARGLU1, WBP4, SEC63, SRSF5, UFL1, METTL14, ZBTB26, ZNF326, RBM26, PCNP, CCNI, YTHDC1, SACM1L, ANAPC4, GABPA, LUC7L2, PCMTD2, GPBP1,
RSRC2, UACA, WAC, CEP57, WSB1, SLU7, MRFAP1L1, HNRNPDL, GGNBP2, DDX1, SLC25A36, ZC3H7A, RNPC3, CREBZF, ZMYND11, FBXO3, SF3B1, CYP39A1, EIF5B, USP14, SRSF10, LZTFL1, RP11-724O16.1, GOLGA6L5P, ZMAT1,
PSIP1, DDX46, ZDHHC17, LAPTM4A, GAS2, OARD1, CCDC82, MBIP, TBC1D15, SRSF8, CIRSR, MTNAP1, ZBTB14, FNBP1L, YWHAZ, ANKRD49, ZNF204P, LEPROT, ADAT2, SEPTIN7, RFXAP, AHCYL1, TTC32, MSANTD2, PHF10,
TTC14, CPSF6, PLPPR4, CCDC191, DDX17, VAMP4, DDX42, MYSM1, PLEKHF2, FAR1, CD46, AC069282.6, USPL1, AIDA, CCNT2, FMO4, HMGB1, FYRD1, C11orf58, TMEM167B, ZNF10, SENP7, OGT, RBBP6, DYNC1LI2,
LRRC39, PAFAH1B1, USP12, BCAP29, DMTF1, TAX1BP1, CCDC39, FGL2, HNRNPA2B1, SERINC1, H3-3A, FMO1, SLC25A27, CGGBP1, H2AZ2, CDV3, NBR1, HNRNPH1, SMNDC1, PTPN12, IMPG1, RABL3, SELENOP, SLAIN2, CCDC121,
GDAP1, FBXL3, PCMTD1, SNRPA1, FGFR1OP2, ZNF84, CEBPG, PABIR2, MAGOH2P, CHURC1, TENM1, CNTN1, RNF38, DYNC1I2, LIMA1, LMBRD1, SYPL1, VPS29, UBA5, MTF2, TAB2, HSP90AA1, HNRNPD, PPWD1, SEC62,
SSB, PLSCR4, PABPC1, GOLGA6L9, GUCY1B1, DSG2, CPA3, PJVK, EBAG9, PRKAA1, PJA2, PRPF38A, MFSD8, CRYGS, CCDC14, KHDC4, ST13, LIG4, U2SURP, ENPP4, RBM39, CDADC1, TDRP, CD2AP, SNRNP48,
ZNF449, ZNF182, ZNF33A, HNRNPH2, RAB14, TSPAN12, SPIN1, BCLAF1, NEK3, CDC16, NAP1L2, CSDE1, ZNF25, RBM17, ZMYM6, POLR3F, KTN1, ARL15, FUBP1, TCERG1, OSBPL9, CLK1, CCDC68, ZNF24, BDH2,
CEP120, USP48, THOC1, SNX5, VANGL2, TUBE1, SLC7A2, SH3BGRL, TMEM150C, PPIG, NR2C1, ARL13B, KLHDC1, CCDC186, RDX, ERICH6B, MARCHF5, TBP, TRPC6, SH3GLB1, ITM2B, TSPYL4, KLHL23, UBL3, ERMARD,
FAM13C, GOLGA7, RRAGB, FRA10AC1, HP1BP3, TAF7, SERINC3, NOL8, CCNG2, OTUD6B, TMEM168, MTUS1, ZSCAN9, REEP5, EFCAB14, GOLGA8J, SEPSECS, TSN, ARLN, VPS26A, CRBN, SFPQ, CFAP44, METTL4, CFAP36,
DYNLT3, AFTPH, BRCC3, PPP4R1L, ZC4H2, TMEM50B, RP11-693N9.2, TOP2B, SH3BGRL2, TRIM60P18, FHIP2A, RPS6KB1, YTHDC2, RCOR3, SCP2, EID1, TAF9B, SAXO6, TENT2, HBP1, ACYP1, ORMDL1, ARL14EP, MSL3, ZNF700

Transcription factor: ZNF711 (ZFX family zinc finger ZNF711)
